# 15318170-Table1

Organism: Homo sapiens
Source: Harmonizome dataset GeneSigDB Published Gene Signatures
Set type: PubMedID
Association: gene-PubMedID associations by PubMedID of publication reporting gene signature
Measurement: association by data aggregation

Genes (30):
IFI30, FURIN, COX6A1, CD82, PSAP, GSTP1, RAB11A, HADHB, ESYT2, CLU, ATP5MC3, SPOCK1, NR4A1, PCMT1, PRDX1, TIMP1, POLR2L, NME1, CETN2, UQCRQ, GPRC5A, S100P, SAT1, FABP4, MT2A,
SERPINB2, IGF2, SEC61B, PRKCB, GDI1

Study: PMID:15318170
Link: http://genesigdb.org/genesigdb/signaturedetail.jsp?signatureId=15318170-Table1
